GO term: protein localization to pericentriolar material
Species: Canis lupus familiaris
Database: Gene Ontology annotations
Description: A process in which a protein is transported to, or maintained in, a location within a pericentriolar material.
Identifier: GO:1905793
Synonyms: protein localisation in pericentriolar material; protein localisation to pericentriolar material; protein localization in pericentriolar material
Parent terms: is a protein localization to centrosome
Aspect: biological process
Evidence codes: IEA electronic annotation

Genes annotated directly (1):
- NUDCD3 (NudC domain containing 3): involved in, IEA
